Disease: gastroparesis
Species: Drosophila melanogaster
Database: Alliance of Genome Resources disease annotations
Description: Chronic delayed gastric emptying. Gastroparesis may be caused by motor dysfunction or paralysis of STOMACH muscles or may be associated with other systemic diseases such as DIABETES MELLITUS.
Identifier: DOID:11914
Synonyms: gastric atonia; gastric stasis; gastroparalysis; gastropareses; gastroparesis syndrome
Parent terms: is a functional gastric disease; is a stomach disease; is a Paralysis
Evidence codes: IEA electronic annotation

Associated genes (1):
- Nos (Nitric oxide synthase): marker via orthology, IEA based on Nos3 (Rno)
